pemt
Homo sapiens, Harmonizome dataset GeneRIF Biological Term Annotations

phosphatidylethanolamine N-methyltransferase. Phosphatidylcholine (PC) is the most abundant mammalian phospholipid. This gene encodes an enzyme which converts phosphatidylethanolamine to phosphatidylcholine by sequential methylation in the liver. Another distinct synthetic pathway in nucleated cells converts intracellular choline to phosphatidylcholine by a three-step process. The protein isoforms encoded by this gene localize to the endoplasmic reticulum and mitochondria-associated membranes. Alternate splicing of this gene results in multiple transcript variants encoding different isoforms. [provided by RefSeq, May 2012] (NCBI Entrez Gene Database, 10400)

Set type: biological term
Association: gene-biological term associations from literature-supported statements describing functions of genes
Measurement: association by literature curation

Genes (5):
- BHMT (betaine--homocysteine S-methyltransferase)
- BHMT2 (betaine--homocysteine S-methyltransferase 2)
- CHDH (choline dehydrogenase)
- MTHFR (methylenetetrahydrofolate reductase)
- PEMT (phosphatidylethanolamine N-methyltransferase)
